microRNA set: regulation of protein K48-linked deubiquitination (GO:1903093)
Species: Mus musculus
Database: miEAA, GO Annotations indirect mature

microRNAs (5):
mmu-miR-17-5p, mmu-miR-181a-5p, mmu-miR-34b-5p, mmu-miR-340-5p, mmu-miR-297a-5p
